# ligase regulator activity

Organism: Homo sapiens
Source: Harmonizome dataset GO Molecular Function Annotations 2015
Set type: molecular function

Modulates the activity of a ligase. (Gene Ontology, GO_0055103)

Genes (7):
CAPN3 FBXW7 GLMN TRIB1 TRIB2 TRIB3 UBE2L3

Link: http://amigo.geneontology.org/amigo/term/GO:0055103
